# autosomal recessive limb-girdle muscular dystrophy type 2N

Organism: Homo sapiens
Source: GenCC gene-disease validity submissions

Genes (1):
- POMT2 (protein O-mannosyltransferase 2): supportive (autosomal recessive, Orphanet) PMID:20301582

Identifier: MONDO:0013162
